GO term: COPI-coated Golgi to ER transport vesicle
Species: Rattus norvegicus
Database: Gene Ontology annotations
Description: A vesicle that mediates transport from the Golgi to the endoplasmic reticulum.
Identifier: GO:0030142
Synonyms: Golgi to endoplasmic reticulum transport vesicle; Golgi to ER constitutive secretory pathway transport vesicle; Golgi-endoplasmic reticulum transport vesicle; Golgi-ER transport vesicle; retrograde transport vesicle
Parent terms: is a transport vesicle; is a COPI-coated vesicle
Aspect: cellular component
Evidence codes: IDA direct assay

Genes annotated directly (2):
- Ccdc88a (coiled-coil and HOOK domain protein 88A): located in, IDA PMID:15749703
- Gnas (GNAS complex locus): located in, IDA PMID:15749703
